# Guanidine

Organism: Homo sapiens
Source: Harmonizome dataset DrugBank Drug Targets
Set type: drug
Association: protein-drug associations by manual literature curation
Measurement: association by literature curation

An aminocarboxamidine, the parent compound of the guanidines. (Chemical Entities of Biological Interest Ontology, CHEBI_42820)

Genes (10):
ALDH2, DLG4, GAMT, RNASE1, SLC22A1, SLC22A2, SLC22A3, SLC22A4, SLC22A5, SLC22A8

Link: http://www.drugbank.ca/drugs/DB00536
